Organism: Homo sapiens
Source: Enrichr library BioPlex 2017
Set type: proteins that physically interact with the named protein or belong to its complex
Resource: http://bioplex.hms.harvard.edu/

Genes (10):
ISCA1, ZNF507, PARS2, USP12, ITFG2, KPTN, FBXW5, CYFIP2, RAP1GDS1, NCKAP1

Gene set: HSPB9
